Organism: Canis lupus familiaris
Source: Gene Ontology annotations
Aspect: biological process
Evidence codes: IBA biological aspect of ancestor; IEA electronic annotation

Genes annotated directly (1):
- SACK1D (scaffolding CK1 anchoring protein D): involved in, IBA; IEA

GO term: protein localization to mitotic spindle
A process in which a protein is transported to, or maintained in, a location within a mitotic spindle.
Identifier: GO:1902480
Synonyms: protein localisation in mitotic spindle; protein localisation to mitotic spindle; protein localization in mitotic spindle
Parent terms: is a protein localization to microtubule cytoskeleton
